Gene set: PMC5346319 F4
Species: Homo sapiens
Database: Enrichr library PFOCR Pathways 2023
Study: PMC5346319
Set type: genes read from a pathway figure of a published paper
Resource: https://pfocr.wikipathways.org/

Genes (9):
- ATM (ATM serine/threonine kinase)
- ATR (ATR checkpoint kinase)
- BCL6 (BCL6 transcription repressor)
- CTBP1 (C-terminal binding protein 1)
- CTBP2 (C-terminal binding protein 2)
- E2F1 (E2F transcription factor 1)
- FOXM1 (forkhead box M1)
- MDM2 (MDM2 proto-oncogene)
- WRN (WRN RecQ like helicase)
